chr11 64878523 64902455
Homo sapiens, miEAA, miRBase Cluster precursor

microRNAs (5):
- hsa-mir-10392
- hsa-mir-192
- hsa-mir-194-2
- hsa-mir-6749
- hsa-mir-6750
